GO term: gene silencing by siRNA-directed DNA methylation
Species: Arabidopsis thaliana
Database: Gene Ontology annotations
Description: A small RNA-based gene silencing process in which small interfering RNAs (siRNAs) guide DNA methylation to the siRNA-generating genomic loci and other loci that are homologous to the siRNAs for de novo DNA methylation. This results in a heterochromatin assembly, a chromatin conformation that is refractory to transcription. In general this process consists of three phases: biogenesis of siRNAs, scaffold RNA production, and the formation of the guiding complex that recruits de novo DNA methyltransferases to the target loci. Transposable elements are silenced by this mechanism.
Identifier: GO:0080188
Synonyms: RdDM
Parent terms: is a DNA methylation-dependent constitutive heterochromatin formation; is a siRNA-mediated heterochromatin formation
Child terms with annotated genes: transposable element silencing by siRNA-mediated DNA methylation (1)
Aspect: biological process
Evidence codes: IBA biological aspect of ancestor; IDA direct assay; IEA electronic annotation; IGI genetic interaction; IMP mutant phenotype

Genes annotated directly (40):
- FDM4 (XH/XS domain-containing protein): acts upstream of or within, IGI with FDM1 PMID:22302148 | involved in, IEA; IBA
- SUVR2 (SET-domain containing protein lysine methyltransferase family protein): involved in, IDA PMID:25420628; IBA
- FDM3 (XH/XS domain-containing protein): acts upstream of or within, IGI with FDM1 PMID:22302148 | involved in, IEA; IBA
- SUVH2 (SU(VAR)3-9 homolog 2): involved in, IMP PMID:27171427
- AT1G28060 (Pre-mRNA-splicing factor 3): acts upstream of positive effect, IMP PMID:24068953
- SUVR1 (histone-lysine N-methyltransferase SUVR2-like protein): involved in, IBA
- AGO6 (Argonaute family protein): involved in, IMP PMID:22846193
- SUVH9 (SU(VAR)3-9 homolog 9): involved in, IMP PMID:27171427
- FVE (Transducin family protein / WD-40 repeat family protein): involved in, IDA PMID:33942410
- FDM5 (XH/XS domain-containing protein): acts upstream of or within, IGI with FDM1 PMID:22302148 | involved in, IEA; IBA
- EMB2770 (pre-mRNA splicing factor-like protein): involved in, IMP PMID:23877244; IBA
- AT5G11470 (bromo-adjacent homology (BAH) domain-containing protein): involved in, IMP PMID:23934508
- SUVR4 (SET-domain containing protein lysine methyltransferase family protein): involved in, IBA
- AT5G09540 (Chaperone DnaJ-domain superfamily protein): involved in, IGI with AT1G62970, AT5G09540, EIP9 PMID:34185870
- AT3G54760 (dentin sialophosphoprotein-like protein): involved in, IDA PMID:33942410
- IBM1 (Transcription factor jumonji (jmjC) domain-containing protein): acts upstream of or within, IMP PMID:22772985
- NRPB9B (RNA polymerases M/15 Kd subunit): acts upstream of or within, IMP PMID:22550619
- AT1G50410 (SNF2 domain-containing protein / helicase domain-containing protein / zinc finger protein-like protein): involved in, IMP PMID:25420628; IEA
- FDM1 (XH/XS domain-containing protein): acts upstream of or within, IGI with FDM2 PMID:22302148 | involved in, IEA; IBA
- AT3G20010 (SNF2 domain-containing protein / helicase domain-containing protein / zinc finger protein-like protein): acts upstream of or within, IGI with AT1G50410 PMID:25425661 | involved in, IEA
- DMS11 (Histidine kinase-, DNA gyrase B-, and HSP90-like ATPase family protein): acts upstream of or within, IMP PMID:22560611 | involved in, IMP PMID:23675613; IMP PMID:27171427
- IDN2 (XH/XS domain-containing protein): acts upstream of or within, IMP PMID:19915591; IGI with DML1 PMID:20059743 | involved in, IEA; IBA
- EIP9 (Chaperone DnaJ-domain superfamily protein): involved in, IGI with AT1G62970, AT5G09540, EIP9 PMID:34185870
- AGO4 (Argonaute family protein): involved in, IMP PMID:16998468; IMP PMID:22846193; IDA PMID:36746605
- NERD (GW repeat- and PHD finger-containing protein NERD): involved in, IDA PMID:22940247
- AT1G54440 (Polynucleotidyl transferase, ribonuclease H fold protein with HRDC domain-containing protein): acts upstream of or within, IMP PMID:24719467; IMP PMID:24726328 | involved in, IMP PMID:24726328; IMP PMID:25211139; IEA
- FDM2 (XH/XS domain-containing protein): acts upstream of or within, IGI with FDM1 PMID:22302148 | involved in, IEA; IBA
- AT4G24970 (Histidine kinase-, DNA gyrase B-, and HSP90-like ATPase family protein): involved in, IMP PMID:27171361
- AT1G62970 (Chaperone DnaJ-domain superfamily protein): involved in, IGI with AT1G62970, AT5G09540, EIP9 PMID:34185870
- AT5G50780 (Histidine kinase-, DNA gyrase B-, and HSP90-like ATPase family protein): involved in, IMP PMID:27171361
- RDM4 (RNA-directed DNA methylation 4): acts upstream of or within, IGI with DML1 PMID:19903758; IMP PMID:20010803 | involved in, IBA
- DRM3 (S-adenosyl-L-methionine-dependent methyltransferases superfamily protein): acts upstream of or within, IMP PMID:21060858
- AT5G35910 (Polynucleotidyl transferase, ribonuclease H fold protein with HRDC domain-containing protein): involved in, IMP PMID:25211139; IEA
- DRD1 (SNF2 domain-containing protein / helicase domain-containing protein): involved in, IMP PMID:15120073; IMP PMID:15947783; IMP PMID:16724114; IMP PMID:19204117; 3 more
- AT1G49590 (C2H2 and C2HC zinc fingers superfamily protein): acts upstream of or within, IMP PMID:23524848
- NRPD2A (nuclear RNA polymerase D2A): involved in, IMP PMID:15766525
- KTF1 (kow domain-containing transcription factor 1): acts upstream of or within, IMP PMID:19343051 | involved in, IMP PMID:19343051; IMP PMID:19410546; IMP PMID:21150311
- DMS3 (defective in meristem silencing 3): involved in, IMP PMID:18425128; IMP PMID:19915591; IBA
- RDM1 (RNA-DIRECTED DNA METHYLATION 1): acts upstream of or within, IGI with DML1 PMID:20409711 | involved in, IMP PMID:20410883; IEA
- ROS4 (Acyl-CoA N-acyltransferase with RING/FYVE/PHD-type zinc finger protein): acts upstream of or within, IMP PMID:22733760 | involved in, IBA

Genes annotated directly: involved in, IEA (7):
- AT1G11100 (SNF2 domain-containing protein / helicase domain-containing protein / zinc finger protein-like protein)
- AT2G16490 (XH domain-containing protein)
- chr31 (chromatin remodeling 31)
- CHR38 (chromatin remodeling 38)
- CHR40 (chromatin remodeling 40)
- CHR42 (chromatin remodeling 42)
- EDA16 (SNF2 domain-containing protein / helicase domain-containing protein / zinc finger protein-like protein)

Genes annotated directly: involved in, IEA; IBA (8):
AT5G59390, AT4G01780, AT3G31900, CHR34, AT3G29375, AT4G01180, AT3G32330, AT3G32280

Further genes annotated to more specific terms (1):
- MET1 (methyltransferase 1)
